# plasma membrane phospholipid scrambling

Organism: Mus musculus
Source: Gene Ontology annotations
Aspect: biological process
Evidence codes: IBA biological aspect of ancestor; IDA direct assay; IEA electronic annotation; IMP mutant phenotype; ISO sequence orthology; ISS sequence or structural similarity

The movement of a population of phospholipid molecules from one leaflet of the plasma membrane bilayer to the opposite leaflet, resulting in loss of lipid asymmetry and surface exposure of phosphatidylserine (PS) and phosphatidylethanolamine (PE).

Genes annotated directly (11):
- Plscr1 (phospholipid scramblase 1): involved in, IDA PMID:12509439; IEA; ISO
- Slc4a1 (solute carrier family 4 (anion exchanger), member 1): acts upstream of or within, IMP PMID:9716609
- Plscr2 (phospholipid scramblase 2): involved in, IEA; ISS; ISO
- Serinc2 (serine incorporator 2): involved in, ISS; IEA; ISO
- Serinc5 (serine incorporator 5): involved in, ISS; IEA; ISO
- Serinc3 (serine incorporator 3): involved in, ISS; IEA; ISO
- P2rx7 (purinergic receptor P2X, ligand-gated ion channel, 7): involved in, IEA; ISO
- Plscr3 (phospholipid scramblase 3): involved in, IEA; IBA
- Plscr4 (phospholipid scramblase 4): involved in, IEA; IBA
- Plscr5 (phospholipid scramblase family, member 5): involved in, IEA; IBA
- Ano6 (anoctamin 6): involved in, IMP PMID:23021219; IEA; ISO

Genes annotated directly: involved in, IEA (8):
Atg9a, Tmem63b, Tmem41b, Vdac2, Atg9b, Plscr1l1, Vmp1, Clptm1l

Further genes annotated to more specific terms (12):
- Ano3 (anoctamin 3)
- Ano4 (anoctamin 4)
- Ano7 (anoctamin 7)
- Ano9 (anoctamin 9)
- Stxbp1 (syntaxin binding protein 1)
- Syt1 (synaptotagmin I)
- Trpc5 (transient receptor potential cation channel, subfamily C, member 5)
- Xkr4 (XK related 4)
- Xkr6 (XK related 6)
- Xkr7 (XK related 7)
- Xkr8 (XK related 8)
- Xkr9 (XK related 9)

Identifier: GO:0017121
Synonyms: PL scrambling
Parent terms: is a plasma membrane organization; is a phospholipid translocation
Child terms with annotated genes: calcium activated phospholipid scrambling (8); phosphatidylserine exposure on apoptotic cell surface (8); phosphatidylserine exposure on blood platelet (1)
